microRNA set: Highly expressed in Esophagus epithelial cell
Species: Homo sapiens
Database: miEAA, Cellular miRNAome Highly expressed mature

microRNAs (12):
hsa-miR-26a-5p, hsa-let-7a-5p, hsa-miR-99b-5p, hsa-miR-31-5p, hsa-miR-148a-3p, hsa-miR-205-5p, hsa-let-7f-5p, hsa-miR-100-5p, hsa-miR-21-5p, hsa-miR-92a-3p, hsa-miR-22-3p, hsa-miR-27a-3p
